# MCM7 (minichromosome maintenance complex component 7)

Organism: Homo sapiens
Source: TFLink, small-scale evidence

Targets (1):
- SNF8 (SNF8 subunit of ESCRT-II): chromatin immunoprecipitation assay, inferred by curator [GTRD, TRRUST]; PMID 19819239, 29087512, 27924024
